Disease: spermatogenic failure 46
Species: Homo sapiens
Database: GenCC gene-disease validity submissions
Identifier: MONDO:0033673

Genes (1):
- DNAH8 (dynein axonemal heavy chain 8): strong (autosomal recessive, ClinGen) PMID:8405685 PMID:25613900; strong (autosomal recessive, Labcorp Genetics (formerly Invitae)) PMID:32619401 PMID:32681648; strong (autosomal recessive, PanelApp Australia) PMID:31178125 PMID:32619401
